# MP_ABNORMAL_BRAIN_ENZYME_COENZYME_ACTIVITY

Organism: Mus musculus
Source: MSigDB 2026.2.Mm, Mammalian Phenotype Ontology

altered ability of any enzyme or their cofactors, to act as catalysts to induce chemical changes in other substances in the brain

Members (28):
- Tpi1 (triosephosphate isomerase 1)
- Psap (prosaposin)
- Pde10a (phosphodiesterase 10A)
- Dsel (dermatan sulfate epimerase-like)
- Atp1a3 (ATPase, Na+/K+ transporting, alpha 3 polypeptide)
- Hprt1 (hypoxanthine phosphoribosyltransferase 1)
- Kmo (kynurenine 3-monooxygenase)
- Cd38 (CD38 antigen)
- Gpd1 (glycerol-3-phosphate dehydrogenase 1 (soluble))
- Pisd (phosphatidylserine decarboxylase)
- Galc (galactosylceramidase)
- Lpin1 (lipin 1)
- Cacna1a (calcium channel, voltage-dependent, P/Q type, alpha 1A subunit)
- Gch1 (GTP cyclohydrolase 1)
- Adcy8 (adenylate cyclase 8)
- Atp7a (ATPase, copper transporting, alpha polypeptide)
- Gfm1 (G elongation factor, mitochondrial 1)
- Abhd16a (abhydrolase domain containing 16A)
- Dhcr7 (7-dehydrocholesterol reductase)
- Otc (ornithine transcarbamylase)
- Atox1 (antioxidant 1 copper chaperone)
- Hgsnat (heparan-alpha-glucosaminide N-acetyltransferase)
- Cpeb2 (cytoplasmic polyadenylation element binding protein 2)
- Slc18a2 (solute carrier family 18 (vesicular monoamine), member 2)
- Ccs (copper chaperone for superoxide dismutase)
- Cln3 (CLN3 lysosomal/endosomal transmembrane protein, battenin)
- Fshr (follicle stimulating hormone receptor)
- Gnas (GNAS complex locus)

Exact source: MP:0014949
